# layer 3 of AOV cortex

Organism: Mus musculus
Source: Enrichr library Allen Brain Atlas
Set type: genes expressed above or below the brain average in a brain structure
Resource: http://www.brain-map.org/

Up-regulated or higher (301):
Abca13, Abcc12, Abcd1, Adamts18, ADSS, Afg1l, Agbl3, Akap6, Alg10, Alox15, Arhgef7, Arsb, Art5, Arx, B3gat1, B4galt2, Bcl11a, Bub1b, C11ORF52, C11ORF96, C19ORF57, C1ORF177, C1ORF234, C1ORF52, Cacng8,
Caps2, Carf, Cask, Casp3, Cbx5, Ccdc122, Ccn1, Ccnd2, Cdc42se1, Cdca2, Cdh10, Cdk18, Cdk4, Cemip2, Chic2, Chrna2, Cic, Cinp, Clcf1, Clic1, Cnga1, Cnih2, Cnr1, Cntn5, Col6a1,
Coq10b, Cort, Cpne8, Crmp1, Crnkl1, Crtac1, Ctnna3, Cytip, Dab1, Dact1, Dcx, Dlx2, Dnajb9, Dnajc24, Dnmbp, Dnmt1, Dpy19l1, Dscaml1, Dusp6, E2f7, Eid2b, Emid1, Eya3, Ezh2, Fam163b,
Fat3, Fbln2, Fbxl6, Fbxo34, Fgf4, Fgf8, Fhl2, Fjx1, Fosb, Fosl2, Foxg1, Foxm1, Foxred2, Gabrg1, Gadd45g, Gask1b, Gata2, Gatc, Gmpr, Gng4, Golga4, Gp1bb, Gpank1, Gpc2, Gpr142,
Gse1, Gstm3, Gtf3c6, H2ac25, Hace1, Hcrtr2, Hes1, Hivep3, Hmgxb4, Hnf1a, Hnmt, Hs3st1, Hs3st2, Igsf21, Il1rn, Impdh1, Inhba, Ipo13, Irf8, Itgav, Kank3, Kcna7, Kcnb2, Kcnip3, Kdm6b,
Klhl14, Klk9, Lca5l, Nrl, Lgr6, Liph, Lipt1, Lratd1, Lrr1, Lrrtm4, Ltbr, Marcksl1, Mars2, Mas1, Mcm3ap, Mcph1, Mdga2, Me3, Med11, Mgat4c, Midn, Mki67, Mn1, Mphosph9, Ms4a1,
Msl3, Msx2, Myo15a, Nab1, Nasp, Nav1, Ncoa2, Ndst3, Ndst4, Nectin1, Negr1, Neil1, Neu2, Nfia, Nfya, Ngf, Nhp2, Nmb, Nmt2, Nphp1, Nr2c1, Nr2f1, Nr4a1, Ntrk2, Nup107,
Nup160, Ociad2, Or10c1, Osr2, Oxtr, Palm3, Pan3, Papss2, Parp3, Pbx3, Pcdha4, Pcdha5, Pcdha9, Pcsk5, Pde6b, Pdgfc, Per1, Pgap1, Phf2, Pibf1, Pid1, Plekha1, Plekha2, Plin1, Ccn3,
Pmepa1, Pnrc1, Pold3, Pou3f4, Ppfibp1, Prap1, Prim1, Prokr2, Prom1, Prss12, Prss23, Prss27, Ptges, Ptgs1, Ptn, Ptp4a1, Ptp4a3, Pum1, Rad17, Rasa2, Rasal2, Rasgef1b, Rcvrn, Rexo1, Rftn1,
Cck, Robo2, Rusc1, Scn10a, Sebox, Sema3a, Sephs1, Sla, Sh3bp4, Shkbp1, Slc12a1, Slc22a1, Slc26a5, Slc60a1, Slc9a9, Slfn5, Slitrk4, Slpi, Sntg2, Snupn, Sorcs3, Sox11, Sox4, Sp8, Spata13,
Spata16, Spata22, Speg, Srsf9, St3gal1, Stk40, Synj2, Syt17, Syt6, Sytl5, Tada3, Tbx6, Tchhl1, Polk, Tfpi2, Thbs4, Tll2, Tmem131l, Tmtc2, Tmtc3, Tmtc4, TNFRSF10A, Top2a, Top2b, Tpbg,
Trim42, Trim55, Trpc4, Trps1, Tsc2, Tshr, Ttll10, Uba7, Usp21, Ust, Vamp2, Vcl, Vipr2, Vstm2b, Xirp2, Xkr4, Ydjc, Ywhae, Zbtb40, Zeb2, Zfp276, Zfp287, Zfp64, Zfyve1, Zfyve21,
Zscan12

Down-regulated or lower (300):
Foxl1, Suox, DUSP13, Glb1l3, Osbpl9, Morn2, Slc7a13, Ccnd3, Stat5a, Mafk, Snap29, Pals1, Fbxl17, Arhgap9, Ephb4, Crygs, E2f2, Col4a5, Akr7a5, Fmo4, Styk1, Col5a3, Ccl4, ZNF665, Mpp4,
Wwp2, Laptm4a, Atp4a, Pigp, Hoxd8, Dbx1, Pcnx3, Taf13, Col1a1, Ucp3, Cryba1, Zfp512, Rgn, Gpld1, Il1r1, Clic6, Mrpl47, Fsip1, Flnb, Ggct, Megf11, Crygc, Cd207, Napsa, Nodal,
Rhbdd1, Grk2, Rgs17, KIAA1751, Tnfsf14, Mill2, Ciao1, Slc5a9, Ccdc68, Itprid1, Mrap2, Tns2, Cd83, Gpr87, Mad1l1, Mlxipl, CYP4A22, Dpy19l4, Dhrs13, Ints3, Gsto2, Smo, Zfhx3, Mrpl35, Akap12,
Sgpp2, Il6st, Snx22, Rec8, Ngb, Grsf1, Tie1, Or9q1, Cep350, Smpdl3b, Cubn, Ankrd24, Prkaa1, Dock11, Dydc2, Avpr2, Grin2d, Prr23a1, Tmco1, Fbln1, Kcnmb2, Casq1, Emb, Kcnj16, Ctsc,
Lamtor2, Nxn, Recql5, Fam149a, Smtnl2, A1bg, Timm17b, Gjd4, Rhod, Golph3l, Cib2, Bpifc, Ptprcap, Pars2, Tbc1d7, Atp13a4, Nova1, Bmp15, KIAA1522, Adamtsl4, Crybb2, Ercc6l, Nrbp1, Fgf20, Hes7,
Tsc22d4, Slc38a12, Ttc21a, Foxb1, Poglut1, Wnt16, Pou2af3, Ltbp3, C12ORF57, Vsig8, Impg1, Pparg, Tmem95, Sco1, Pappa2, Trim28, Cdk1, Mastl, As3mt, Shh, Yif1a, Fbxw8, Col15a1, Mrpl9, Ifng,
Shox2, Efemp2, Ccdc92, Srsf11, Ptpn18, Rabl2, Samd4, C11ORF63, Plcb4, Spata4, Epha8, Exosc4, Vat1l, Btd, Eci2, Grb10, Ly75, Mcm8, Plaat3, Aldoc, Il7r, Gckr, LOC100130301, Whrn, Or13d1,
Aebp1, ZNF334, Ppox, Gsdmd, Adamts3, Rassf6, Nhs, Gabrq, C4ORF50, Ly6g5b, Ets1, Prelp, Etfrf1, Lrrcc1, C16ORF70, Fggy, ZNF559-ZNF177, Rpusd4, Pkd2l1, Carmil3, Apeh, Tmem45b, Ccdc82, Kptn, Rnf115,
Cgnl1, Magee2, Snx31, F2r, Rcl1, Tspan6, Spint2, Slc1a6, C5ar1, Abhd15, Nop53, Dennd1b, Clcn5, Il17f, Pstk, Hcrtr1, Hmx3, Cables1, Elovl5, Agmat, Ppwd1, Cyp26b1, Irx1, Cd55, Lrat,
Lmf1, Letmd1, Umodl1, L3mbtl3, Dcxr, Syt2, B3galt5, Cd46, Lctl, Tshz2, Lox, Sdsl, Grtp1, Or51s1, Orc3, Slc39a8, Cysltr1, Nme4, Znhit6, Myc, Spo11, Blmh, Washc3, Irag1, Rcan3,
Jam2, Smg6, Ampd2, Srpra, Rpp40, ZNF35, Plin5, Hspa4l, Glp1r, Ucp2, Il2ra, Lrig1, Gjb6, Trmt112, Prodh2, Cstb, Cep72, Txlng, Lgals2, Stap2, Dgkq, Slc41a3, Ncr1, Or4m1, Tmem208,
Lat, Ino80d, Parp4, ZNF175, Gpr108, St8sia4, Srgap1, Slc13a3, Vwf, Rnaseh1, Nuak2, Maea, Adpgk, Arhgef40, M6pr, Fundc1, Zfp521, Dbp, C17ORF53, Mphosph6, Igfals, Rab38, Notch4, Chat, Ltf
